abnormal neural plate
Xenopus laevis, Xenbase phenotype annotations

Abnormality of neural plate.

Identifier: XPO:0100134
Synonyms: abnormality of neural plate

Genes whose perturbation gives this phenotype (1):
- notch1.L (notch 1 receptor L homeolog): mRNA injection PMID:31899211
